Disease: Paget disease of bone 2, early-onset
Species: Homo sapiens
Database: GenCC gene-disease validity submissions
Identifier: MONDO:0011183

Genes (1):
- TNFRSF11A (TNF receptor superfamily member 11a): moderate (autosomal dominant, Ambry Genetics); strong (autosomal dominant, Labcorp Genetics (formerly Invitae)) PMID:10615125 PMID:12362049
